microRNA set: Hspa8
Species: Rattus norvegicus
Database: miEAA, miRTarBase mature

microRNAs (1):
rno-miR-17-5p
